Phenotype: centrosome cycle
Species: Danio rerio
Database: ZFIN single-gene phenotypes, by affected structure or process
Description: The cell cycle process in which centrosome duplication and separation takes place. The centrosome cycle can operate with a considerable degree of independence from other processes of the cell cycle.
Identifier: GO:0007098
Synonyms: centrosome organisation; centrosome organization
Parent terms: is a cell cycle process; is a microtubule organizing center organization
Child terms with annotated genes: centrosome duplication (3); centrosome separation (2)
Aspect: biological process

Genes whose perturbation gives this phenotype (1):
- cfy: (process quality) cfy<mi1/mi1> ZDB-PUB-170512-6

Further genes annotated to more specific terms (3):
plk1, sass6, aurka
